Set: Muscle-skeletal Muscle Satellite Stem Cell
Species: Homo sapiens
Database: Enrichr library Tabula Sapiens
Set type: marker genes of a cell type
Resource: https://tabula-sapiens-portal.ds.czbiohub.org/

Genes (100):
- ACTG1 (actin gamma 1)
- APOC1 (apolipoprotein C1)
- C11orf96 (chromosome 11 open reading frame 96)
- CD63 (CD63 molecule)
- CEBPD (CCAAT enhancer binding protein delta)
- EEF1A1 (eukaryotic translation elongation factor 1 alpha 1)
- EIF1 (eukaryotic translation initiation factor 1)
- FAU (FAU ubiquitin like and ribosomal protein S30 fusion)
- FOS (Fos proto-oncogene, AP-1 transcription factor subunit)
- FOSB (FosB proto-oncogene, AP-1 transcription factor subunit)
- FTH1 (ferritin heavy chain 1)
- GADD45B (growth arrest and DNA damage inducible beta)
- HSP90AA1 (heat shock protein 90 alpha family class A member 1)
- HSP90AB1 (heat shock protein 90 alpha family class B member 1)
- HSPA1A (heat shock protein family A (Hsp70) member 1A)
- IFITM3 (interferon induced transmembrane protein 3)
- IGFBP5 (insulin like growth factor binding protein 5)
- MGP (matrix Gla protein)
- MT-ATP6 (mitochondrially encoded ATP synthase 6)
- MT-CO1 (mitochondrially encoded cytochrome c oxidase I)
- MT-CO2 (mitochondrially encoded cytochrome c oxidase II)
- MT-CO3 (mitochondrially encoded cytochrome c oxidase III)
- MT-CYB (mitochondrially encoded cytochrome b)
- MT-ND1 (mitochondrially encoded NADH dehydrogenase 1)
- MT-ND2 (mitochondrially encoded NADH dehydrogenase 2)
- MT-ND3 (mitochondrially encoded NADH dehydrogenase 3)
- MT-ND4 (mitochondrially encoded NADH dehydrogenase 4)
- MT-ND5 (mitochondrially encoded NADH dehydrogenase 5)
- MT1X (metallothionein 1X)
- MT2A (metallothionein 2A)
- NACA (nascent polypeptide associated complex subunit alpha)
- NNMT (nicotinamide N-methyltransferase)
- PTMA (prothymosin alpha)
- RACK1 (receptor for activated C kinase 1)
- RPL10A (ribosomal protein L10a)
- RPL11 (ribosomal protein L11)
- RPL12 (ribosomal protein L12)
- RPL13A (ribosomal protein L13a)
- RPL14 (ribosomal protein L14)
- RPL15 (ribosomal protein L15)
- RPL18 (ribosomal protein L18)
- RPL18A (ribosomal protein L18a)
- RPL19 (ribosomal protein L19)
- RPL21 (ribosomal protein L21)
- RPL23A (ribosomal protein L23a)
- RPL26 (ribosomal protein L26)
- RPL27A (ribosomal protein L27a)
- RPL28 (ribosomal protein L28)
- RPL29 (ribosomal protein L29)
- RPL3 (ribosomal protein L3)
- RPL30 (ribosomal protein L30)
- RPL32 (ribosomal protein L32)
- RPL34 (ribosomal protein L34)
- RPL35 (ribosomal protein L35)
- RPL35A (ribosomal protein L35a)
- RPL36 (ribosomal protein L36)
- RPL37 (ribosomal protein L37)
- RPL37A (ribosomal protein L37a)
- RPL38 (ribosomal protein L38)
- RPL39 (ribosomal protein L39)
- RPL41 (ribosomal protein L41)
- RPL5 (ribosomal protein L5)
- RPL6 (ribosomal protein L6)
- RPL7A (ribosomal protein L7a)
- RPL8 (ribosomal protein L8)
- RPL9 (ribosomal protein L9)
- RPLP0 (ribosomal protein lateral stalk subunit P0)
- RPLP1 (ribosomal protein lateral stalk subunit P1)
- RPLP2 (ribosomal protein lateral stalk subunit P2)
- RPS11 (ribosomal protein S11)
- RPS13 (ribosomal protein S13)
- RPS14 (ribosomal protein S14)
- RPS15 (ribosomal protein S15)
- RPS15A (ribosomal protein S15a)
- RPS16 (ribosomal protein S16)
- RPS18 (ribosomal protein S18)
- RPS19 (ribosomal protein S19)
- RPS2 (ribosomal protein S2)
- RPS21 (ribosomal protein S21)
- RPS23 (ribosomal protein S23)
- RPS24 (ribosomal protein S24)
- RPS27 (ribosomal protein S27)
- RPS27A (ribosomal protein S27a)
- RPS28 (ribosomal protein S28)
- RPS29 (ribosomal protein S29)
- RPS3 (ribosomal protein S3)
- RPS3A (ribosomal protein S3A)
- RPS4X (ribosomal protein S4 X-linked)
- RPS5 (ribosomal protein S5)
- RPS6 (ribosomal protein S6)
- RPS8 (ribosomal protein S8)
- RPS9 (ribosomal protein S9)
- S100A6 (S100 calcium binding protein A6)
- SOD2 (superoxide dismutase 2)
- SPARCL1 (SPARC like 1)
- TMSB10 (thymosin beta 10)
- TPT1 (tumor protein, translationally-controlled 1)
- VIM (vimentin)
- YBX3 (Y-box binding protein 3)
- ZFP36L1 (ZFP36 like 1 zinc finger CCCH-type)
